Transcription factor: ZSCAN26 (zinc finger and SCAN domain containing 26)
Species: Homo sapiens
Database: ChEA3 tissue library, upper GI
Content: genes co-expressed with the factor in samples of this tissue

Co-expressed genes (300):
GPATCH1, RPS29P6, RPL23AP19, AC004692.5, PRELID1P1, ITFG2, QTMAN, NLGN4X, CTD-2528L19.3, AC008280.1, RP11-644F5.17, RPL7P31, RP5-1118D24.2, OR7E29P, RP11-546B8.5, OTX2, KIF4B, ARSI, SCN1A, AC156455.2, RP11-74E24.2, PPIAP11, RP11-531F16.3, PCMTD2, RPS4XP2,
RP11-218F4.2, OLFML1, CCN2, EEF1B2P7, HMGXB4, MAP2K4P1, ID2, CCN1, ZNF696, PNPLA5, L1TD1, SUPT20HL1, RPS3AP43, FKBP14, SPARC, CMTM1, RPS20, IFIT5, TMEM150B, AC073551.1, ZSCAN4, RPS19, SARDH, GRIN3B, TBC1D3P2,
FAM161B, RBMX2P5, RP11-369G6.2, ARHGAP19, PFN4, NUF2, AP1AR, RP11-113A11.1, RPL7P10, BARX1, ANP32E, CCDC8, HNRNPCP1, MED7, CLEC2D, FGD5P1, AC093716.1, FNIP1, SPC24, PIP5K1P1, RPS17P2, CTD-2369P2.10, HEXB, HNRNPA1P72, CXorf65,
SUMO2P16, RP11-509M23.1, RPL23AP65, RP1-206D15.5, OR5BE1P, RPL19P21, GPR3, RP13-1032I1.10, RPS7P13, RPL7, TRIM9, AASDH, GS1-124K5.2, SLC39A6, ENSAP2, CD6, MYH10, DHX35, RP11-278C7.1, AC118758.1, CLVS1, PMS2P7, SPESP1, RP11-80H18.3, RPL37A,
PMPCB, COX6B2, GAS2L3, SLC1A2, APOC1P1, MRPL22, CTD-3105H18.4, AC004453.8, LENG1, CAMK4, RP1-130G2.1, ATAD5, AC002429.5, RP11-798K23.5, DNER, KLF12, VPS28, DIAPH3, PCSK2, USP2, GNB4, TMEM168, DUTP3, LANCL1, CARF,
NRBF2P4, RAD51AP1, SEPTIN12, RHOT1P3, GCNT1P3, PIWIL1, SIRPD, TRAV39, RTN3P1, OR14C36, AMY2A, CLNS1A, MANEA, TRPC1, CARTPT, ASNSD1, PRDX2P1, RPL15P21, RPL13AP3, RPL29P3, SLITRK6, RBM17P3, RP11-162A12.3, NCAPGP1, RAB8B,
ACAD10, RPL36P4, SMPD3, MC2R, SHISA3, CCDC68, CDH15, ZNF114, CLEC12B, C6orf136, FRG1GP, ZNF20, PCDHA3, CEP135, ARMCX1, PSIP1, POLE4, MPHOSPH9, NT5M, DLGAP5, IP6K2, RP11-40H20.5, TACR3, AC006994.3, RP11-483K5.2,
DTWD2, ATP23, CYRIA, CTD-2509G16.1, ZNF354C, RP11-56H7.2, BRI3BPP1, RPS18P1, GNG2, LARP7P3, EML5, RP11-92K2.2, RP11-449H3.3, TBC1D3F, L34079.2, FBXL7, RP11-470B22.1, RP4-566D2.1, PPP3CA, OR7E46P, CTD-3233P19.7, CSTF2T, HMGB2, SLIT1, DCN,
GAL, RBM17, AC011530.4, TOMM20, RPL7P50, RP11-253E3.1, VKORC1, PDE6A, RPS21, SUMO2P17, JMJD6, AL132640.1, CTD-2027I19.2, MSH4, SRPK2P1, ZNF582, AEBP2, FAM9C, SVEP1, COMMD1, HNRNPH1P1, DRGX, STEAP1, KRT8P40, LIN7A,
GOLGA6L9, CYP51A1P3, RP11-229M1.2, RP11-1074O12.1, TMEM60, RP11-777B9.1, DNAJB9, NR3C1, RPL22L1, GABRA4, HSP90AB3P, NELFA, UQCRHL, METTL18, RP11-419L20.2, LRRC4C, RP3-399J4.2, NSUN5P2, ARMCX2, BBS7, SRRM1, GCGR, COQ6, MBD4, RP11-226L15.1,
AL592183.1, CEP170, NUP88, AC008171.1, GPR20, OR6R2P, HYPK, RP11-366M4.1, HSPA8P18, RP4-803A2.1, SMARCA1, RFTN2, RPL21P23, CH17-296N19.1, TOR1A, MAGOHB, RPL34P1, RPL30P12, CLLU1, NECAB1, FDPSP8, DLAT, NME1, MEGF11, BKGD,
OGFOD1P1, EEIG2, RPS3, CREB3, AMOT, HSPBAP1, PCDHB7, RP11-492D6.3, SNRNP48, CSMD2, RP11-20O24.4, MTX3, PODNL1, RPL17-C18orf32, RP11-402J6.3, RP11-75A9.3, PRPF39, RPL12P16, FAR1P1, CORT, KRT18P25, GOPC, RP11-553N16.1, HNRNPDL, BCAS3
